Organism: Mus musculus
Source: Alliance of Genome Resources disease annotations
Evidence codes: IEA electronic annotation

Associated genes (1):
- Wsb2 (WD repeat and SOCS box-containing 2): implicated via orthology, IEA based on WSB2 (Hsa)

Disease: Luo-Agrawal neurodevelopmental syndrome
A syndrome characterized by neurodevelopmental delay, hypotonia, dysmorphic features, and growth restriction with or without structural brain abnormalities that has material basis in homozygous mutation in the WSB2 gene on chromosome 12q24.
Identifier: DOID:0070700
Synonyms: WSB2-RELATED DISORDER
Parent terms: is a autosomal recessive disease; is a syndrome
